Organism: Saccharomyces cerevisiae S288C
Source: Gene Ontology annotations
Aspect: molecular function
Evidence codes: IDA direct assay

Genes annotated directly (1):
- YRA1 (RNA-binding protein YRA1): enables, IDA PMID:23721653

GO term: RNA helicase inhibitor activity
Binds to and stops, prevents or reduces the activity of an RNA helicase.
Identifier: GO:1990119
Synonyms: ATP-dependent RNA helicase inhibitor activity
Parent terms: is a enzyme inhibitor activity; is a ATPase inhibitor activity
